Gene list: abnormal thyroid hormone level
Species: Mus musculus (genes given as human orthologs)
Database: Harmonizome dataset MPO Gene-Phenotype Associations
Description: aberrant concentration of any of the hormones secreted by the thyroid gland (Mammalian Phenotype Ontology, MP_0005468)
Link: http://www.informatics.jax.org/searches/Phat.cgi?id=MP:0005468
Set type: phenotype
Association: gene-phenotype associations from phenotyping studies of knockout mice
Measurement: association by various assays depending on phenotype

Genes (53):
- AGRP (agouti related neuropeptide)
- AKT1 (AKT serine/threonine kinase 1)
- ARRDC3 (arrestin domain containing 3)
- B4GALT1 (beta-1,4-galactosyltransferase 1)
- CAND2 (cullin associated and neddylation dissociated 2 (putative))
- CPE (carboxypeptidase E)
- CRYM (crystallin mu)
- CTSB (cathepsin B)
- CTSV (cathepsin V)
- CYBA (cytochrome b-245 alpha chain)
- DIO1 (iodothyronine deiodinase 1)
- DIO2 (iodothyronine deiodinase 2)
- DIO3 (iodothyronine deiodinase 3)
- DUOX2 (dual oxidase 2)
- EDN2 (endothelin 2)
- FOXE1 (forkhead box E1)
- FRK (fyn related Src family tyrosine kinase)
- GCNT4 (glucosaminyl (N-acetyl) transferase 4)
- GGT1 (gamma-glutamyltransferase 1)
- GHR (growth hormone receptor)
- GPD2 (glycerol-3-phosphate dehydrogenase 2)
- HPN (hepsin)
- ITPRID2 (ITPR interacting domain containing 2)
- KLC2 (kinesin light chain 2)
- LEPROT (leptin receptor overlapping transcript)
- LHX3 (LIM homeobox 3)
- MCHR1 (melanin concentrating hormone receptor 1)
- MED1 (mediator complex subunit 1)
- NCOA1 (nuclear receptor coactivator 1)
- NCOR1 (nuclear receptor corepressor 1)
- NR1I3 (nuclear receptor subfamily 1 group I member 3)
- OAT (ornithine aminotransferase)
- PAX8 (paired box 8)
- PDYN (prodynorphin)
- POMC (proopiomelanocortin)
- PRLR (prolactin receptor)
- RUNX2 (RUNX family transcription factor 2)
- SIRT1 (sirtuin 1)
- SLC16A2 (solute carrier family 16 member 2)
- SLCO1C1 (solute carrier organic anion transporter family member 1C1)
- SMPD3 (sphingomyelin phosphodiesterase 3)
- TG (thyroglobulin)
- THRA (thyroid hormone receptor alpha)
- THRB (thyroid hormone receptor beta)
- TPST2 (tyrosylprotein sulfotransferase 2)
- TRH (thyrotropin releasing hormone)
- TRHR (thyrotropin releasing hormone receptor)
- TSHR (thyroid stimulating hormone receptor)
- TTR (transthyretin)
- UCP1 (uncoupling protein 1)
- VGF (VGF nerve growth factor inducible)
- VIPR2 (vasoactive intestinal peptide receptor 2)
- WDR37 (WD repeat domain 37)
